Gene list: genes differentialy regulated in two cell types KLS and MEP
Species: Homo sapiens
Database: Enrichr library Enrichr Users Contributed Lists 2020
Set type: gene lists contributed by users
Resource: https://maayanlab.cloud/Enrichr

Genes (199):
AAMP ACLY ACTB ADGRG1 AGAP2 ALDH2 ALDOA AMPD2 ANKRD13A ANP32E AP2B1 ARPC1B ATP1A1 ATP2A3 BPTF CABIN1 CALR CANX CAPRIN1 CCT2 CCT5 CDC37 CDK4 CHD3 CHTOP
COX4I1 CREBBP CROCC CSDE1 CSRP1 CTNNB1 CUX1 DDB1 DDX17 DDX23 DEF6 DEK DHX9 DIDO1 DNMT1 DNMT3A DOCK10 DUSP2 EEF1A1 EEF1A1P5 EEF1B2 EEF1G EEF2K EIF3B EIF3C
EIF3CL EIF3F EIF4H EMC1 EMILIN1 EP400 ETV6 EZR FASN FCHO1 FKBP4 FMNL1 FOS G3BP1 GIT2 GNAI2 GSPT1 GTF2I HIPK1 HNRNPAB HNRNPD HNRNPUL2 HSP90AB1 HSP90AB3P HSP90B1
HSP90B2P HSPA4 HSPA8 HSPA9 HYOU1 INCENP INPP5D IQGAP1 JAK1 KCNAB2 KDM4A KPNB1 LAPTM5 LARS2 LDHA LIG1 LMNB1 LMO2 MAD1L1 MAP4K4 MAPK14 MAPKAPK2 MCM2 MCM3 MCM6
MIB1 MKI67 MLEC MPRIP MTDH MYO9B NBEAL2 NCAPD2 NCAPH2 NCOR1 NIN NSD1 NUDT3 NUP210 P4HB PA2G4 PAICS PARP1 PFKL PFN1 PKM PLCB2 POLR2A PPP2R1A PREX1
PSAP PSMD2 PTPN7 RAB3GAP2 RABL6 RCC2 RMRP RNF187 RPL18A RPL3 RPL4 RPL7 RPL8 RPLP0 RPLP0P6 RPLP1 RPPH1 RPS14 RPS15 RPS2 RPS3 RPS4X RPS9 RPSA RPSA2
RRBP1 SASH3 SERBP1 SERINC3 SIPA1 SLC25A3 SMARCA2 SMARCA4 SMARCC1 SND1 SNRNP200 SPOP SPTAN1 SPTBN1 SREBF2 SRSF1 SSRP1 SUN2 SYK SYMPK SYNE3 TAP1 TAX1BP1 TBC1D9B TCOF1
TKT TMBIM6 TNRC18 TOP2A TPM3 TRIM27 TRIM28 TTYH3 TUBA1B U2AF2 UBA1 UBA7 UBAP2L UCP2 UHRF1 USP34 WASF2 WDFY4 WNK1 XPC YWHAE ZC3H4 ZMIZ1 ZNRF1
